autosomal dominant progressive external ophthalmoplegia 1
Saccharomyces cerevisiae S288C, Alliance of Genome Resources disease annotations

A chronic progressive external ophthalmoplegia that has material basis in heterozygous mutation in the POLG gene on chromosome 15q26.1.

Identifier: DOID:0111521
Synonyms: PEOA1; progressive external ophthalmoplegia with mitochondrial DNA deletions, autosomal dominant, 1
Parent terms: is a autosomal dominant disease; is a chronic progressive external ophthalmoplegia
Evidence codes: IEA electronic annotation

Associated genes (1):
- MIP1 (DNA-directed DNA polymerase gamma MIP1): implicated via orthology, IEA based on POLG (Hsa)
